Organism: Canis lupus familiaris
Source: Gene Ontology annotations
Aspect: biological process
Evidence codes: IBA biological aspect of ancestor; IEA electronic annotation

Genes annotated directly (1):
- INPP5D (inositol polyphosphate-5-phosphatase D): involved in, IBA; IEA

Genes annotated directly: involved in, IEA (8):
ATP11C CD27 MMP14 PCID2 PPP2R3C SPI1 SYK XBP1

Further genes annotated to more specific terms (1):
- DDRGK1 (DDRGK domain containing 1)

GO term: positive regulation of B cell differentiation
Any process that activates or increases the frequency, rate or extent of B cell differentiation.
Identifier: GO:0045579
Synonyms: positive regulation of B lymphocyte differentiation; positive regulation of B-cell differentiation; positive regulation of B-lymphocyte differentiation; up regulation of B cell differentiation; up-regulation of B cell differentiation; upregulation of B cell differentiation
Parent terms: is a regulation of B cell differentiation; is a positive regulation of lymphocyte differentiation; is a positive regulation of B cell activation
Regulates: positively regulates B cell differentiation
Child terms with annotated genes: positive regulation of plasma cell differentiation (2)
